# BILIRUBIN

Organism: Homo sapiens
Source: Probes & Drugs

Targets (14):
- ALDH1A1 (aldehyde dehydrogenase 1 family member A1): biochemical pActivity 4.55
- CASP1 (caspase 1): biochemical pActivity 4.6
- CASP7 (caspase 7): biochemical pActivity 4.7
- FBXO3 (F-box protein 3): biochemical pActivity 4.85
- FFP: biochemical pActivity 4.4
- HSD17B10 (hydroxysteroid 17-beta dehydrogenase 10): biochemical pActivity 4.6
- KDM4E (lysine demethylase 4E): biochemical pActivity 4.5
- KMT2A (lysine methyltransferase 2A): biochemical pActivity 4.47
- LMNA (lamin A/C): biochemical pActivity 4.75
- MAPT (microtubule associated protein tau): biochemical pActivity 4.85
- MEN1 (menin 1): biochemical pActivity 4.47
- SLCO1B1 (solute carrier organic anion transporter family member 1B1): cellular pActivity 6.01
- SLCO1B3 (solute carrier organic anion transporter family member 1B3): cellular pActivity 5.52
- TDP1 (tyrosyl-DNA phosphodiesterase 1): biochemical pActivity 4.5
